Organism: Mus musculus (genes given as human orthologs)
Source: Harmonizome dataset Allen Brain Atlas Adult Mouse Brain Tissue Gene Expression Profiles
Set type: tissue
Association: gene-tissue associations by differential expression of gene across tissues
Measurement: gene expression by in situ hybridization

High expression (1015):
DYNLT4, ARV1, IFT81, CFAP221, KCTD8, C10orf53, LYST, CIMIP5, USP53, CFAP161, CFAP43, SLC25A27, TYMP, SPDEF, MUSK, CA3, SPP2, KIF9, CFAP157, C20orf96, KLK14, DNAH9, PPIL6, DCTN4, LRATD2,
INSL6, NPR2, GJD4, NFKB2, HTR4, CHEK2, ARMC3, NLRP9, GABBR1, KLRB1, CFAP141, HAUS1, ENKUR, CFAP52, HIPK1, SAXO6, NECAB3, RPL26, VWA3B, ODAD2, MGAT4C, CDC42BPG, WDR27, GPBP1, CFAP54,
STOML3, PTPDC1, PKIB, BDH2, CDHR4, TTC16, CRELD2, CHRNA3, CNMD, DLEC1, YWHAG, ATP6V1F, KRTCAP3, ULK4, APOBEC2, TTC29, TST, TEKT1, AXIN2, KREMEN1, RIIAD1, DRC2, SPAG8, ABCC4, DALRD3,
DRC9, MAP10, RFC1, CCDC191, TXNIP, COL5A3, TTLL6, KIF27, FXYD3, DYNLRB2, SAXO2, AKNA, USH2A, SMIM5, DNAH6, KIF13A, ZNF879, RWDD3, WWTR1, C22orf23, PAX3, TSNAXIP1, ANXA2, FAM167B, LRRC46,
HOATZ, INHBE, NPTX2, GPR179, CRYGD, PDS5A, DCAF13, SYK, HMCN1, AKR7A2, DNAJC9, CCDC180, ZFHX4, DNAH12, RSBN1L, PMPCA, PCDHGB6, TOE1, SLC25A18, C2orf81, PPP1R11, FEM1B, VCF1, EME1, PCDHGB7,
NPR1, CCDC187, CCDC13, SLC25A42, STPG4, MARK2, DNAJA3, DAPP1, CCDC60, FADS1, IFT122, CYP2C18, CGA, FLVCR1, ZBBX, IL4R, MBD3, EQTN, CFAP100, NCAPD3, TMEM179B, DNAI3, DDX41, FHAD1, ST18,
TTC4, TAF4B, ANKRD44, PSMC3IP, ZNF467, SNTB1, PDE6C, FBXO25, RPL13, MRO, ZNF496, GID4, UCHL3, PAPSS2, LRRC18, EFHC1, BANF2, LOC100652824, VPS36, DDO, MYNN, SLC66A1, UGT2B7, SERPINF2, IQUB,
TM4SF1, SPACA9, ERICH6B, RBIS, MCM7, JRKL, MIA, TCTN2, HK2, PCED1B, CNPY4, TRIM8, AS3MT, COLEC10, KIAA0232, TMEM176B, TOM1L1, EEF2KMT, IZUMO3, BBOX1, TAC3, DNAH2, PCNX4, FRMPD2, CD109,
CCR8, CTSC, DRC1, ZNF23, DNAH5, PNP, LSG1, DNAI4, ODAD1, SSPOP, SPA17, SLC39A11, LMAN1L, RRAS, UGT2A1, HARBI1, LRP6, SULF1, MAN2B2, CNOT8, TEX9, UBXN10, RASSF9, FAM220A, BCAR3,
MSX1, PPIL4, RBPMS, FTMT, MARVELD1, FSIP1, SERP1, GPR151, SUCLG2, LCTL, CNST, DCPS, TMEM229A, CCL25, SLC7A11, POGLUT2, PLEK, CACFD1, AGTRAP, ZNF277, DPP4, NADK, KCNJ11, GRIP1, SMAD5,
NIPAL2, GK5, AMN1, DYNC2I1, ZNRF4, SPAG6, MMGT1, CHCHD4, ZFP41, PRKCQ, SNAPIN, KRT75, POR, LRRC3B, BCLAF3, MYF5, AK7, DPP7, TDRD1, MPP4, STK32B, CBFA2T3, PDIA4, TTLL9, ODAD3,
MYO1H, PNMA5, ANKUB1, TNNI3, AKAP14, MEIG1, ZNF628, PXYLP1, DYDC2, KCTD14, MED28, CCDC89, MS4A8, DRC11, STK33, ACOX1, ZNF780A, RAB33A, PADI2, PDLIM4, TMEM107, MZT1, NDUFAF8, CCDC171, HEATR6,
PITX1, FAM161B, RPGR, ARRDC2, SCNN1A, SS18, LY6G5B, CDH20, DNAJA4, WHR1, PDIA2, SLC30A8, CFAP126, CSRP2, VWA3A, RASSF1, INMT, ANKDD1B, RGMA, CLPSL2, CTNNA3, ZNF384, DRC5, PARP10, RP2,
TAOK2, OBI1, HUWE1, PRDX6, PPEF2, RCN2, EPYC, FADS2, ID3, CHORDC1, SORBS3, SPEF2, PLTP, WDR83, DERL1, WRN, TULP3, IL4I1, TNFSF8, PTGDR2, DBI, SCARF2, XKR8, DNAH7, ADRA2C,
CAPSL, TMEM67, ALPI, ACKR2, IFT46, MDM4, SMYD3, PCDHB8, STXBP4, GOT1L1, TMOD1, MDH1B, TLR9, SUSD2, DVL1, CLEC18B, RGCC, CFAP53, KMT2E, WFIKKN2, ICE2, SUPV3L1, MAP3K19, HERPUD1, WDR44,
IFT38, ELK4, TSPAN6, PLA2G4F, CLDN18, MLF1, HFE, MYCBP, DNAJB13, MPZL3, ZFTA, PKD2L2, NDUFS4, BCL2A1, TLCD2, FAM227A, FGFBP3, ZSCAN26, CHRNB3, DCHS1, FUT2, DUSP11, ELP1, LFNG, UGT2A2,
JPT2, MORN2, SLC67A1, ST3GAL6, RNF114, DNAAF3, CARMIL1, WIPF2, NXN, CRB2, MAP3K6, CRLF1, SCUBE3, PLCG1, HSD17B12, GREM1, ADPRM, PLCB2, DSP, HYCC1, RNF169, MORN5, BRME1, RIN3, CCL17,
HNRNPF, MROH6, SLC25A41, RPS2, FAM217B, FZD6, DNAH11, ANKRD23, RAD23B, OR6N1, NEDD9, CCNA1, MESP1, FOXJ1, CFH, NLRC5, ANXA1, U2SURP, FERMT1, PLXNB2, CYC1, DNAJC3, PUS10, CYP2C8, TMEM17,
CTRL, LBR, PI4KA, TBC1D16, A3GALT2, DNAJC4, KRTDAP, DNAJC5B, USP9X, ZNF778, RSPH14, SFI1, CCNL1, ZPLD1, USF2, POFUT1, FCGR2B, CCDC97, UTP18, LAMC3, PRG2, SNX9, AMT, SLC39A12, DNASE1,
CIITA, CCDC57, WDFY1, PRSS35, DUSP22, CTSA, DEF8, NAGLU, ARFGAP2, SDC2, ACOT1, ZAP70, C3, AGBL5, MYO1E, PDCD1LG2, CRX, SPEF1, FLCN, ITGA1, PSD4, NIM1K, TSGA10, HGH1, CD5L,
DHRS9, DDX46, SPACA7, PLPP2, OTX2, NUP98, ADGRF5, TTC27, CD63, MMP8, KRT17, KCNH8, DNALI1, NECTIN2, PLAU, NWD2, FBXW11, THAP11, NADK2, CBLN2, ABCG2, CTDSP1, SAXO4, EPB41L1, NSUN7,
PAIP2, CFAP410, CLDN22, ZFYVE21, DENND2B, ZNF565, HIF3A, TP53I13, RAP1B, TTLL8, WRAP53, GPR55, TLCD4, KLHL34, IRF7, VRK2, EBP, IL10RB, RPL27, SPSB3, TUBAL3, MORN3, ARL4A, OSTN, POLQ,
LGALS3BP, SCTR, IFT43, CXCR1, TMEM131L, LDB1, CRYBG3, RERE, RSPH3, PLEKHG2, DAND5, MS4A7, PSMB8, NFAT5, SF3A3, MBD6, ILK, PFDN5, ZBTB4, ODAD4, CABCOCO1, RCN1, CCL24, SLC71A1, DCP1B,
HSP90B1, ST3GAL1, CEP128, STX5, HEPHL1, IFT27, SYT15, TMEM212, SEMA3D, METTL27, CERS3, GALM, IRX3, MMP12, ST8SIA2, OR9A2, HYOU1, CYB5D2, SPRY4, CERS6, ACKR5, EDN1, TMEM87B, KDM4D, CCT2,
MRPS11, ZMYM4, TBC1D25, RSPH4A, KBTBD4, ACACB, ALOXE3, FAM221A, RFX4, TMBIM1, RALGAPB, GATA5, RARRES2, FUT7, NEK5, EIF3L, ANO1, PAQR3, REG1B, TCF12, SERPINB12, CHFR, DUSP4, FREM1, NPRL3,
FZD7, OSBPL9, RBM12B, DLL4, C4orf46, CPD, MRPL33, RSAD2, POFUT2, UHMK1, FAU, SEC24D, TBC1D32, C19orf18, WWP2, NKTR, GJA1, ID1, MRPL41, KLF13, PCGF5, LSM1, ITM2B, RP1L1, DBX1,
ZNF644, LEFTY2, CLEC1A, MRRF, ZNF354A, CD82, OR3A3, NME7, PRSS58, HMGN1, PTPN1, SAMD11, RGL2, TDO2, UBE2T, OR1Q1, LPXN, NR0B1, EPCIP, FAM167A, POPDC2, B3GNT1, CFAP45, HDGFL2, CEP112,
RAG1, CHCHD3, HGD, MAPK8IP3, KCTD18, IRX2, GPRC5A, MOGAT1, PDAP1, GLYCTK, ANKRD6, TMED6, POU4F1, C1S, FGFBP1, LPAR1, DUS3L, MARCHF11, UBE2O, IFITM3, CPXM1, CUBN, DCDC1, SLC2A1, CACNA2D4,
ATP7B, CEP126, POP1, FXR2, TOLLIP, SMARCD1, PCDHGB3, GUCY1B1, CCDC17, NHLRC2, NID2, CFAP57, PHYH, OR56A4, DDX18, SOX2, SRCAP, SETX, BBS9, VWA5B1, SPG21, UNC13D, C12orf60, TMEM160, WLS,
ELFN1, HEXIM2, PRXL2A, WBP1, NRN1L, MTCH1, CXCL10, PIGH, CPLANE2, MOB3A, SLC4A1, COL4A3, CDC23, PAX6, GNPDA2, BBS1, ECT2, CARNMT1, CNTRL, SPAG7, CDHR5, SIPA1L2, GON4L, VEZF1, ZBTB11,
PLEKHM3, AQP4, CDK5RAP3, LRCOL1, PBX2, SLC35E3, FGG, STX7, PPARGC1B, DDIT3, MTUS2, SMARCA5, TMPO, PILRA, IL40, ETFA, OR11H6, SPATA18, LAMA5, CWF19L2, MID1IP1, SENP6, LRP4, SIX5, CUEDC1,
PRPS2, TIA1, DDX50, PGAP4, CA9, MED25, CELSR1, PARVB, TEKT4, ATG13, CD9, ASCC1, CRISPLD1, ATP6V0E2, RHPN1, TSSK4, TRIM55, MIF4GD, NIPSNAP1, LOC728763, CDADC1, PAM, WFDC1, TRIM36, ATF5,
LECT2, TPGS2, QPCTL, CHP2, ATE1, LGI4, AHNAK, TMEM52, PDE1C, CD53, C5, ANPEP, LGALS3, SF3B2, LZIC, AGBL3, SPPL3, TRMO, KCNMB1, LYRM2, ACSS1, TMED1, UBXN1, PTPN13, NUBP2,
OR1J1, UBAP2, PPM1N, SALL3, SLC15A3, MTRFR, COBLL1, SLC12A4, LAT2, GRIP2, TMC7, GDF5, PAPOLG, SLC25A34, VWF, C11orf68, TTC36, NR1H4, PDE3A, RPL10, RFX6, TBC1D19, MPV17, H1-6, BEX4,
ADGRD1, FANK1, FAM13C, HPDL, SGSM2, SH2D7, CYGB, RRH, TICAM1, NDUFA1, MAOA, WDR38, MR1, PPWD1, PTPRA, PIGB, FGF16, MFSD1, TMEM47, KAT6A, SLC5A7, PNKP, CD46, PRKAR2A, FUBP3,
SFT2D1, LOC646862, SERPINH1, NEK8, SCP2D1, SQLE, CNFN, SCUBE1, CIB4, HSPA4L, DTX3, MINAR1, SLC7A6OS, AIG1, TRIAP1, GLRX2, BEND7, NOS2, KIAA0825, TNFSF4, CACNB3, ZNF512B, MYO7A, SLC35E4, H1-2,
PTCHD3, FOXF2, SAXO5, LACC1, FAM170A, LRP5, UACA, ZNF689, DDRGK1, HINT3, CCAR1, MYRFL, MMUT, C1orf198, UBQLN2, MED16, CYP21A2, RPL14, MAGEE2, UNC79, EIF3E, VIM, TBC1D9, ZIC5, NUPR2,
PNLIP, UBN2, PLEKHA4, ZNF579, KRT18, SSTR4, KLHDC8B, UBR3, OR4Q3, OSM, LAMP2, AEBP1, PSIP1, WNK2, MAS1, LIMS2, GNS, SEMA6C, TEKT3, CDC27, CLK1, CCND3, FAM20B, ONECUT1, LCA5,
NEXN, SYCE3, KISS1R, ZDHHC1, GORAB, SLC16A13, MYOC, HEY1, CYP7B1, OPRD1, PRELP, GLOD4, DENND4C, MMP10, CPSF1, P2RY1, FCSK, ADGRV1, CHTF18, NDST4, RAB40B, TRMU, TCF7L2, TMEM37, PM20D2,
NYX, LRRC43, ATG9B, CECR2, HP, FCN1, REEP3, WNT5A, DDX42, SKA1, F2R, CCT4, SMNDC1, ZNF726, CKAP2, SPMAP2L, MAP4K1, RAD51, GATAD1, BCLAF1, ZBTB41, TBX22, USP19, SERPINB4, CDON,
TMEM8B, CHST10, LYZ, KIF24, FAM169A, TMEM216, SLC24A5, LOC102723903, ILDR1, DXO, HACL1, H2AC15, JPT1, HNRNPK, MON1B

Low expression (580):
ENTR1, TMEM140, GPT, AOC3, NSUN5, CCDC14, PRKCI, NASP, RIPK2, LRFN4, STN1, SLC16A6, DFFA, MTF1, PPM1J, TRAPPC1, TXLNA, CRY2, P2RX3, CTH, ANKS6, SLC16A8, COX11, ZNF750, THG1L,
DPF2, UNC119B, CXCL16, CHRM4, ST6GALNAC6, LRRC26, GLIS1, FBXL9P, RANBP3, BRPF3, RYK, EFNA3, GSTM5, FKBP8, NIPBL, SRMS, NRTN, THBD, MSRB2, HOXC11, ZIK1, ZFAT, SLC17A5, NEUROD4, DMRT1,
METRNL, APBA2, ZNF613, SDF2L1, SAA1, BNIP1, TLE6, QRICH1, IGSF23, INTS7, GEN1, TIMM50, CRISPLD2, HDLBP, PCDHAC2, ZIC4, CD302, TMC2, RARRES1, CFAP298, CSNK1D, VPS4A, UBA7, HSPA14, ANKRD49,
BBLN, SERTAD1, NUAK1, C1orf116, BMAL2, TLE1, PDCL, RPS6KL1, FANCM, BCKDK, RUSC1, ABCC1, CANT1, ZBTB18, ITGB3, NAALAD2, LSM4, UBE2G2, SYNRG, TNN, UGT2B10, TRMT5, SSTR3, KPLCE, PROCR,
SAMD15, IL7, ANKRD16, POLR3A, RNF40, KCNQ4, CORO2A, BRMS1, EEF1AKMT1, ERICH6, C5orf47, TRMT61A, IPO13, PLET1, GABRP, FASTKD5, TUT7, CLTB, TFEC, RTN2, MUC13, TRIM54, IGF2BP3, KRT23, MCM5,
PYROXD1, GSDMA, RNPEPL1, IAPP, RRAGA, SLC16A14, PPM1K, SLC35F4, POF1B, VCPIP1, WDR70, ADRB2, ZBP1, ABCA8, TRIB2, OAZ2, C3orf38, ZNF112, LCMT1, GRAMD1B, NIBAN1, PCDHA12, HNF1A, MYBPH, ZBTB48,
MRPS12, OS9, CPAP, PDCD11, GALNT11, KGD4, AP4B1, THTPA, JARID2, SLC14A2, PPL, TBX15, KCNA3, PHTF1, CTF1, SLC11A2, BAX, FDX1, EVA1B, CA1, CAMKMT, NOG, RGS19, XDH, C1orf146,
SAP18, PDE11A, ARHGEF9, OXTR, GAB2, FGF20, COQ5, AGRP, CD79B, QTMAN, POLR3GL, CSRNP2, C21orf91, SNRNP27, SIGLEC10, ASGR1, ZC3HC1, AMZ1, FAR2, TMEM128, ANGPTL2, USP48, PHRF1, CENPI, ACVR2B,
SYCE2, CYP2F1, GDF7, TSGA10IP, GSDMD, GUCY2F, EXOSC6, PARP3, RAB5IF, PTPN22, KIN, LDB2, CIB3, IL27, DGLUCY, LARP7, ATG10, TEAD4, IQCC, COL4A2, ZNHIT1, SOFU1, SLC12A8, GPX6, KCNH5,
RPP14, FRZB, RRP12, CCL20, EVC2, MAP3K13, ZNF595, MSGN1, GPATCH2L, ELOC, B3GNT8, CDYL, FAM149B1, HOMER3, SFRP4, NR1H3, ABCD4, ANTXRL, CRK, E2F4, ANKAR, NQO2, SYCN, C1QBP, POLD4,
PRKCZ, CCKAR, SHMT2, CRH, LAMB3, PRSS16, PITX3, FBXO8, PRRG4, PFKFB3, PTPN7, TXN, TRAF4, SLAMF7, DMBX1, CRACR2A, HTRA1, MRPL12, ZNF362, IGF1, SLC45A1, G0S2, TRMT6, GNMT, TMCC3,
PIPOX, SARM1, MYO5B, RAX, PDE10A, PRDX2, CCN2, SPATA16, GYPC, ZDHHC16, CPVL, SLC25A22, LCK, NXNL2, CTNNAL1, TEX10, NANOS2, HACD1, ETV3, HNF1B, GSTO1, ADAM19, PPID, SURF2, TSSC4,
HCN1, CDC34, XIRP1, TEX22, OTOL1, PPP2CA, TMEM72, NAA10, NTSR1, EIF2B4, MOS, MET, PEX14, SCO1, KLK7, NIT1, P2RX4, SH3BP5, GLRA4, GALNTL5, TMEM147, PXN, SIX1, PRR14L, RAB29,
ZNF654, EIF2A, SCN4A, BICDL1, PLEKHA1, APOM, OR13G1, ATP12A, TM6SF1, GTF2H2, PUSL1, BRIX1, RMND1, FGFRL1, CDV3, SNRPB2, PKP3, HTR7, ZNF691, BCORL1, BCCIP, PALS1, TSPEAR, HAS3, BNIPL,
PRXL2C, FPR2, MPC1, CD8B, CAMK1D, C8orf33, SBNO1, RCOR1, TNFRSF12A, PPP1R7, S100A5, NT5C1B, CRHR2, PCNA, WNT10B, JAML, HELQ, CDK1, EPO, NEUROG1, TFF1, PCDHB2, NXPH4, AKAP3, CNIH2,
DUSP2, DDX27, ABT1, MDC1, MAIP1, MICU1, FBLN5, ATP6V1B1, SH3BP5L, ZNF143, SMIM19, NFASC, HS3ST1, SOST, PCTP, ECM1, ARHGEF2, GEM, ABCF1, AURKA, WDR18, XRCC6, ZNF580, KIF3A, ELOA,
RUFY4, NUDT9, CACNB4, ODF2L, TGM5, HOXB5, TIPIN, CBY3, HIF1A, TENT4A, ARHGAP26, POLR3C, ATG16L1, RAD54L, GDNF, TIMP4, NOP10, BID, RAB2B, AKAP6, DVL2, PRELID3A, TRPV6, CAND1, DISC1,
PPP1R9B, PCDHB12, CRHR1, P2RY2, MEP1A, LYSMD1, YEATS2, TOMM40L, FOSL2, IFT74, MSX2, SMIM1, BFSP2, VPS37B, RAB7B, C1QTNF12, PCDHB11, CEP57L1, EPS15L1, DND1, MRPS21, MRPS18B, NFYB, MIS18BP1, STX19,
EI24, FCMR, TTC23, UNC93A, GPR84, TATDN1, VPS72, RAP1GDS1, CRABP2, SLCO5A1, LGALS2, CIAPIN1, SMCR8, SKIDA1, LTO1, EIF1AX, SEL1L, USP5, TLN2, ZBTB40, ANXA7, TRDN, IFIT2, CCL21, TNF,
MCRS1, AAMDC, DNAJC16, SIAH3, NLRP10, JADE1, GRHPR, NCAPD2, INVS, CD226, NOAZFP, NMRK1, GXYLT2, POMK, SERF2, GLS, ITSN2, SDHAF3, CLIP4, VAMP7, GIN1, NOL8, BCL7B, GBA1, ZRANB3,
GPATCH1, IL17RD, STIL, NUDT21, FGL2, ACADS, PCDHB14, PCYT1B, LSM2, ELK1, DCAF4, NOM1, CIMAP2, ASIC5, CNR2, ZNRF2, PCSK9, ERBB3, RND3, METTL6, UBTD1, SNX18, CCDC198, UBIAD1, HMG20B,
EIF4A3, KRT7, YAP1, TAS2R1, DHCR7, RNASEH2C, RPH3A, USP15, STK11IP, DNMBP, BFAR, ADAM9, ISX, BOLL, NFKBIZ, DOK5, USP1, CASP3, SERINC4, LDLRAP1, PAFAH2, SIRAL2, ZCCHC4, NUBP1, PAICS,
GPR174, ADD2, RGS3, SYTL5, GPR88, RABGEF1, CD2BP2, USP20, TAF1D, HDAC9, SALL1, NUDT12, ZNF148, CCL2, IARS2, CASP14, TRIM25, SHROOM2, SLC35A4, ARHGAP25, PROSER1, FAM171A1, BAZ2A, TRAPPC2, ACOT8,
ERAL1, GTF2H4, CCDC157, F9, INO80D

Set: Medial pretectal area
